Organism: Rattus norvegicus
Source: Gene Ontology annotations
Aspect: biological process
Evidence codes: IEA electronic annotation; ISO sequence orthology; ISS sequence or structural similarity

Genes annotated directly (5):
- Hba-a2 (hemoglobin alpha, adult chain 2): involved in, ISO
- Hbb-b1 (hemoglobin, beta adult major chain): involved in, ISO
- Hba-a1 (hemoglobin alpha, adult chain 1): involved in, ISO
- Aqp1 (aquaporin 1): involved in, ISS; ISO
- Edn1 (endothelin 1): involved in, IEA; ISO

GO term: nitric oxide transport
The directed movement of nitric oxide, nitrogen monoxide, into, out of or within a cell, or between cells, by means of some agent such as a transporter or pore.
Identifier: GO:0030185
Parent terms: is a nitrogen compound transport
